Set: Abnormal Retina Photoreceptor Layer Morphology MP:0003728
Species: Mus musculus
Database: Enrichr library MGI Mammalian Phenotype Level 4 2024
Set type: genes associated with a phenotype
Resource: http://www.informatics.jax.org/

Genes (37):
Rs1 Rpgr Rras2 Cwc27 Nr2e1 Tub Cln8 Bbs4 Pde6g Syne2 Pde6b Lca5 Lmo7 Mertk Ccdc66 Rdh13 Ush2a Hkdc1 Clcn2 Cpap Crx Asrgl1 TP53BP2 Pdgfb Elovl4
Ndp Pax6 Prph2 Sod2 Agtpbp1 Rd3 Cx3cr1 Clcc1 Bmp4 Gnptab Crb1 Rho
